# translation initiation factor activity (GO:0003743)

Organism: Caenorhabditis elegans
Source: WormEnrichr library Coexpression Predicted GO Molecular Function 2018
Set type: genes predicted for the term from their co-expression with genes already linked to it

Genes (193):
eif-3.C, gars-1, vps-35, haf-3, iars-1, elpc-1, M04B2.4, T04A8.7, rpt-6, qars-1, dis-3, zyg-8, R06F6.8, csr-1, F55F8.3, Y53C12B.1, sars-2, Y61A9LA.10, K04C2.2, rpoa-2, tufm-2, laf-1, spl-1, tba-4, eif-3.E,
K02F3.12, larp-1, rbd-1, tufm-1, dnpp-1, nsun-1, spg-7, sart-3, ipgm-1, eif-3.G, nduf-9, xpd-1, pas-7, mppb-1, hpo-29, gop-1, eif-2Bepsilon, haf-6, mut-7, prg-1, nuo-5, coq-8, uba-2, rpn-2, Y54E10A.6,
qns-1, gldc-1, alkb-8, T22D1.3, tcc-1, hmt-1, pars-1, ears-1, ubh-4, rps-14, skih-2, npp-9, lars-1, W06E11.1, mtss-1, mrpl-39, Y119D3B.14, clh-5, eif-3.H, cdc-48.1, gtbp-1, adk-1, par-4, uso-1, rpn-1,
kat-1, tag-151, gsy-1, mrpl-11, cars-1, zyg-9, eif-2alpha, sec-23, eef-1A.1, atad-3, parg-1, daf-31, eif-3.D, pph-5, imb-3, lis-1, xpo-3, aco-2, rbm-28, fars-3, cul-3, ech-5, hsp-6, phkg-1, dkc-1,
npp-14, dars-1, T05H10.1, msh-6, gmps-1, sti-1, drr-2, rpl-35, eif-2gamma, disl-2, fib-1, rps-5, lin-41, vps-54, oatr-1, marc-6, ppw-1, vbh-1, tbcd-1, fbf-2, rack-1, fkb-6, sep-1, kdin-1, abce-1,
F09E5.3, eelo-2, cri-3, cdc-48.2, psme-4, cra-1, prde-1, erfa-1, wars-1, vars-1, nsun-2, dhod-1, ivd-1, fars-1, tars-1, R74.7, map-2, luc-7L3, eif-3.B, mac-1, pas-2, elo-3, T10F2.2, iars-2, pinn-1,
sdha-2, app-1, Y54E2A.4, emb-4, prmt-1, tpi-1, dpt-1, sqd-1, hsp-1, gfm-1, abhd-3.2, thum-1, erfa-3, rplp-0, dro-1, egl-45, let-716, pas-4, sqv-4, nol-6, mppa-1, pab-1, uba-5, ola-1, asb-1,
alh-6, rpl-13, drp-1, cyn-1, cyk-3, rps-3, dyci-1, tsn-1, C17G10.1, cept-1, Y54E10A.11, hsp-90, umps-1, ife-3, prmt-5, aars-2, Y48C3A.20, lpd-6
